# mir-95

Organism: Sus scrofa
Source: miEAA, miRBase Family precursor

microRNAs (3):
- ssc-mir-421
- ssc-mir-545
- ssc-mir-95
